Organism: Homo sapiens
Source: miEAA, GO Annotations indirect mature

microRNAs (49):
hsa-miR-107, hsa-miR-10a-5p, hsa-miR-125b-5p, hsa-miR-1307-3p, hsa-miR-139-5p, hsa-miR-186-5p, hsa-miR-196a-3p, hsa-miR-214-5p, hsa-miR-25-3p, hsa-miR-25-5p, hsa-miR-26a-5p, hsa-miR-3123, hsa-miR-320a-3p, hsa-miR-324-5p, hsa-miR-3613-3p, hsa-miR-3919, hsa-miR-3925-3p, hsa-miR-425-5p, hsa-miR-4264, hsa-miR-4293, hsa-miR-4421, hsa-miR-4468, hsa-miR-4494, hsa-miR-4504, hsa-miR-4730,
hsa-miR-4771, hsa-miR-4797-3p, hsa-miR-484, hsa-miR-515-5p, hsa-miR-519e-5p, hsa-miR-520a-5p, hsa-miR-525-5p, hsa-miR-542-3p, hsa-miR-5699-3p, hsa-miR-596, hsa-miR-6081, hsa-miR-622, hsa-miR-629-3p, hsa-miR-644a, hsa-miR-6502-3p, hsa-miR-652-3p, hsa-miR-6740-3p, hsa-miR-766-3p, hsa-miR-92a-3p, hsa-miR-92b-3p, hsa-miR-93-5p, hsa-miR-935, hsa-miR-96-5p, hsa-miR-99a-5p

microRNA set: cytoplasmic side of rough endoplasmic reticulum membrane (GO:0098556)
